Foot-and-mouth disease virus (strain C3 Indaial): curated Gene Ontology annotations
Source: UniProt-GOA
Evidence codes: ISS sequence or structural similarity

positive stranded viral RNA replication (biological process, GO:0039690)
- P03310 (Genome polyprotein): involved in, ISS

symbiont-mediated activation of host autophagy (biological process, GO:0039520)
- P03310: involved in, ISS

symbiont-mediated suppression of host translation initiation (biological process, GO:0039606)
- P03310: involved in, ISS

ribonucleoside triphosphate phosphatase activity (molecular function, GO:0017111)
- P03310: enables, ISS

host cell cytoplasm (cellular component, GO:0030430)
- P03310: located in, ISS

host cell endoplasmic reticulum membrane (cellular component, GO:0044167)
- P03310: located in, ISS

host cell nucleus (cellular component, GO:0042025)
- P03310: located in, ISS
